Organism: Homo sapiens
Source: Gene Ontology annotations
Aspect: biological process
Evidence codes: IEA electronic annotation; ISS sequence or structural similarity

Genes annotated directly (1):
- BRSK1 (BR serine/threonine kinase 1): involved in, ISS (occurs in CA1 field of hippocampus; occurs in CA2 field of hippocampus; occurs in CA3 field of hippocampus); IEA

Genes annotated directly: involved in, IEA (4):
- SYN3 (synapsin III)
- ATG7 (autophagy related 7)
- SYN1 (synapsin I)
- SYN2 (synapsin II)

Further genes annotated to more specific terms (136):
AMPH, AP1G1, AP2A1, AP2A2, AP2B1, AP2M1, AP2S1, AP3B2, AP3D1, AP3M2, AP3S1, AP3S2, ARF6, ATP6AP1, ATP6AP2, ATP6V0A1, ATP6V0A4, ATP6V0C, ATP6V0D1, ATP6V1A, ATP6V1B1, ATP6V1B2, ATP6V1C1, ATP6V1D, ATP6V1F,
ATP6V1G1, ATP6V1G2, ATP6V1G3, ATP6V1H, BIN1, BLOC1S6, BLTP1, BSN, BTBD8, CADPS, CADPS2, CANX, CAPN2, CDH2, CDK5, CLCN3, CLTA, CLTB, CPLX1, CPLX2, CPLX3, CPLX4, CTBP1, CTNNB1, DIAPH1,
DNAJC5, DNAJC6, DNM1, DNM2, DNM3, DOC2A, DOC2B, EFR3A, EPS15L1, FCHO2, GAK, GIT1, GIT2, ITSN1, ITSN2, MX1, MX2, NAPA, NLGN1, NLGN3, NRXN1, OPHN1, OTOF, PACSIN1, PCLO,
PIK3C3, PIP5K1C, PLD2, PPFIA3, PRRT2, RAB27B, RAB3A, RAB5A, RIMS1, RIMS2, RIMS3, RPH3A, RPH3AL, SCRIB, SH3GL1, SH3GL2, SLC17A5, SLC17A6, SLC17A7, SLC17A8, SLC18A1, SLC18A2, SLC32A1, SNAP23, SNAP25,
SNAP29, SNAP47, SNAPIN, SNCA, SNCB, SNCG, STON1, STON2, STX11, STX19, STX1A, STX1B, STX2, STXBP1, STXBP2, STXBP3, SV2A, SYNDIG1, SYNJ1, SYNJ2, SYT1, SYT11, SYT12, SYT13, SYT2,
SYT4, SYT5, SYT7, SYT8, SYT9, UNC13A, UNC13B, UNC13C, VAMP2, WNT3A, WNT7A

GO term: synaptic vesicle cycle
A biological process in which synaptic vesicles are loaded with neurotransmitters, move to the active zone, exocytose and are then recycled via endocytosis, ultimately leading to reloading with neurotransmitters.
Identifier: GO:0099504
Parent terms: is a establishment of localization in cell; is a vesicle-mediated transport in synapse
Child terms with annotated genes: synaptic vesicle exocytosis (53); synaptic vesicle recycling (62); synaptic vesicle clustering (13); synaptic vesicle lumen acidification (17); neurotransmitter loading into synaptic vesicle (7)
